microRNA set: regulation of cell size (GO:0008361)
Species: Rattus norvegicus
Database: miEAA, GO Annotations indirect mature

microRNAs (2):
- rno-miR-124-3p
- rno-miR-181a-5p
